Cell type: MGE_258, allen brain
Species: Homo sapiens
Database: Human Reference Atlas ASCT+B tables
Located in: gray matter of forebrain
Organ: allen brain
References: Siletti, Kimberly et al. 2022. "Transcriptomic diversity of cell types across the adult human brain." bioRxiv. https://doi.org/10.1101/2022.10.12.511898; https://doi.org/10.1101/2022.10.12.511898

Gene markers (3):
WNT16 PAWR SST
